# EBF1 (EBF transcription factor 1)

Organism: Homo sapiens
Source: ChEA3 tissue library, hematopoietic
Content: genes co-expressed with the factor in samples of this tissue

Co-expressed genes (300):
NUDT19P4, PTTG2, PRB1, OR52B5P, SEC63P1, DNTT, FAM25G, RP11-252P18.1, PAIP1P1, MTCO2P27, SNRPGP18, MYO18A, RP11-294C11.5, RP11-927P21.8, NSUN6, PAG1, CCDC102A, NAV1, SLC10A6, RPS21P4, RASGEF1C, RAG1, RP3-477O4.5, HMHB1, EIF3KP1,
CCSAP, VPREB3, ZCCHC7, FOXO6, PFN1P4, WASF1, AC127391.3, VPREB1, DEPP1, PAN3, ZHX2, GOLM2P1, TSBP1, TMEM243, GCSAM, WDR89, PSMA6, AC079150.2, IGHV5-78, RAG2, TPMTP2, KRABD4, ALPG, TXNP7, IGHVIII-82,
ATG9B, RPL23AP63, SOAT1, ALPI, SNRPD2P1, BLNK, MTND3P23, MTND4LP7, GRAMD2A, KLHL6, FECHP1, ABCA17P, DUSP12, RP5-1047A19.6, GLS2, RIMKLB, MLH1, MTND4P15, ZNF790, MTATP6P13, AKAP12, AC104634.3, RP11-950K24.2, RP11-60E8.4, IGHVIII-44,
ATP8A2P2, SPRYD4, RP3-509I19.6, EIF2S2P4, PFN1P8, GOLGA6L11P, CD9, PTPRD, RP4-687K1.2, AC090958.5, IGHVIII-38-1, HPS4, PFN1P2, RP1-69E11.3, RPL29P23, COBL, EDEM1, TMEM217, FSAF1, SHROOM2P1, RP11-404P21.8, RP11-793H4.1, USP41P, TOP2B, LRRFIP1P1,
OR13G1, AC109815.2, ARHGAP5, CHRNA2, CARINH, RP11-142L4.3, RP11-472I20.5, RP11-419M24.5, TXLNB, CSPG4P3Y, CSPG4P4Y, RSBN1L, RPL23AP46, FHIT, MEP1B, CTD-3105H18.18, GTF2IRD2, SRSF10P1, FAM25BP, AOX2P, CHD2, UMAD1, RP11-1217F2.21, APOBEC3H, MTCO3P5,
RP11-125H8.1, NPM1P51, RWDD4, RP11-366M4.19, TXNDC2, UHRF1, HYCC2, TP53INP1, PAEP, MPZ, NKAPP1, RPL37P10, PLEKHA8, TRAPPC8, RPS6P25, STX8P1, SACK1E, WASF1P1, RTRAF, SNX2, ARHGAP17, HMGB1P8, AOX3P, OR4K16P, SCML2,
MZB1, NRTN, NPIPB4, DDX42, XIAP, TBC1D31, CNPY4, SUPT3H, TNRC6B, LCN6, PSMA6P1, TM2D1, PABPN1L, OPRL1, MBL1P, IMPG1, DGKA, RETREG1, MTREX, CRYGS, MLXIP, AC006116.20, ALG12, NECAP2, LRIG1,
CDS2, NAT9, TRIM59, NIFKP3, INTS9, ASTE1, AC007253.1, RP11-123C21.1, ADIPOR1P2, RPL12P44, LRRC8E, CLDN4, KCNH1, IGLL1, RP11-611O2.3, ZNF383, PIN4, TRBV7-3, ERO1B, MAGOH3P, ZBTB43, PRKCE, HERC5, SIRT5, CRIPTO3,
RPL14P5, MTCO3P43, EIF3IP1, GEMIN7, NR3C1, ARHGEF4, ZNF426, LGALS7B, FAM111A, HMGB1, RP11-209M4.1, RP11-115D7.3, MREG, GLB1L3, NUP153, HHIP, LARP4P, CCDC74A, SAXO2, ERG, TSPAN14, ASAH2B, LHCGR, BTBD7, ONECUT3,
ZNF283, PTTG1P1, TFAP4, CYGB, CH17-60O17.6, HFE, CRIM1, YWHAQP5, CSGALNACT1, PCGF1, PRDM2, SLC29A4P1, GS1-124K5.9, G6PC1, RPSAP6, AGBL4, SLC30A2, MCM9, RP1-296G17.3, STK33, P2RX6, RP1-34L19.1, ABCB5, GAPDHP32, SLX4IP,
GTF2H5, MOCS3, HNRNPKP4, IGHD3-3, LGSN, REG1CP, STRC, CTD-2206N4.4, GALNT7, WASHC2EP, TESK2, UPP2, RPL7L1P8, RP11-85L21.5, RP11-226E21.4, CEACAM21, RP11-403N16.5, SERINC5, UNC45B, ANKRD45, RP11-139K1.2, TLE4, RP3-431C21.1, MRPL49P1, KCNC2,
CMTM8, SLC25A5P7, ANKRD30BP2, TRBV12-3, RPL23AP74, MDM4, AC024560.3, ELOCP33, CTD-2525I3.8, CYB5A, SCN3B, HAMP, MIEF2, MLPH, RP4-682E18.1, AGPS, UGT1A1, PMCHL1, FMO3, RP11-77K12.5, CIAO3, PPP1R37, GBP4, NDN, FLJ42102
